Organism: Homo sapiens
Source: miEAA, GO Annotations indirect mature

microRNAs (10):
- hsa-miR-215-5p
- hsa-miR-548ac
- hsa-miR-548h-3p
- hsa-miR-548z
- hsa-miR-335-3p
- hsa-miR-548bb-3p
- hsa-miR-375-3p
- hsa-miR-548d-3p
- hsa-miR-3613-3p
- hsa-miR-192-5p

microRNA set: mitotic cohesin complex (GO:0030892)
